# PD004288

Organism: Homo sapiens
Source: Probes & Drugs

Targets (15):
- RAD51 (RAD51 recombinase): biochemical pActivity 4.9
- PAX6 (paired box 6): inhibitor; covalent
- CHRM1 (cholinergic receptor muscarinic 1): biochemical pActivity 4.75
- CYP3A4 (cytochrome P450 family 3 subfamily A member 4): biochemical pActivity 4.9
- RORC (RAR related orphan receptor C): biochemical pActivity 4.45
- HIF1A (hypoxia inducible factor 1 subunit alpha): biochemical pActivity 4.8
- KGP: inhibitor; covalent
- CYP2D6 (cytochrome P450 family 2 subfamily D member 6 (gene/pseudogene)): biochemical pActivity 4.6
- ALDH1A1 (aldehyde dehydrogenase 1 family member A1): biochemical pActivity 5.05
- LMNA (lamin A/C): biochemical pActivity 6.02
- ACMD2_20377: inhibitor; covalent
- PMP22 (peripheral myelin protein 22): biochemical pActivity 4.17
- NFKB1 (nuclear factor kappa B subunit 1): biochemical pActivity 4.95
- HPGD (15-hydroxyprostaglandin dehydrogenase): biochemical pActivity 4.5
- OPDB: inhibitor; covalent
